myo5b
Homo sapiens, Harmonizome dataset GeneRIF Biological Term Annotations

myosin VB. The protein encoded by this gene, together with other proteins, may be involved in plasma membrane recycling. Mutations in this gene are associated with microvillous inclusion disease. [provided by RefSeq, Sep 2009] (NCBI Entrez Gene Database, 4645)

Set type: biological term
Association: gene-biological term associations from literature-supported statements describing functions of genes
Measurement: association by literature curation

Genes (7):
MET, MYO5A, MYO5B, MYO5C, RAB11A, RAB11FIP2, RAB8A
